Organism: Homo sapiens
Source: Harmonizome dataset GO Biological Process Annotations 2015
Set type: biological process

Genes (91):
ADAM8, ADORA2B, ADORA3, AGT, AGTR1, ANKRD42, C3, CCL24, CCL3, CCR2, CCR7, CD28, CD47, CLOCK, CNR1, CREB3L3, CTSS, CX3CL1, EDNRA, EGFR, F12, FABP4, FCER1A, FCER1G, FFAR2,
FFAR3, GPRC5B, HYAL2, IDO1, IL12B, IL15, IL17A, IL17B, IL17C, IL17F, IL17RA, IL17RC, IL18, IL1B, IL2, IL21, IL23A, IL33, IL33R, IL6, IL6ST, ITGA2, JAK2, KLKB1, LBP,
LTA, MAPK13, NLRP12, NOD2, NPY5R, OSM, OSMR, PDE2A, PIK3CG, PLA2G2A, PLA2G7, PRKCA, PTGER3, PTGER4, PTGS2, RPS19, S100A12, S100A8, S100A9, SERPINE1, SNX4, STAT5A, STAT5B, TAC1, TGM2,
TLR10, TLR2, TLR3, TLR4, TLR7, TLR9, TNF, TNFRSF11A, TNFRSF1A, TNFSF11, TNFSF4, TNIP1, VAMP7, VAMP8, WNT5A, ZP3

Set: positive regulation of inflammatory response
Any process that activates or increases the frequency, rate or extent of the inflammatory response. (Gene Ontology, GO_0050729)
Link: http://amigo.geneontology.org/amigo/term/GO:0050729
